aryl hydrocarbon receptor binding
Homo sapiens, Gene Ontology annotations

Binding to an aryl hydrocarbon receptor.

Identifier: GO:0017162
Parent terms: is a signaling receptor binding; is a RNA polymerase II-specific DNA-binding transcription factor binding
Aspect: molecular function
Evidence codes: IEA electronic annotation; IPI physical interaction; ISS sequence or structural similarity

Genes annotated directly (8):
- AIP (AHR interacting HSP90 co-chaperone): enables, IEA
- ARNT (aryl hydrocarbon receptor nuclear translocator): enables, IPI with AHR PMID:9079689
- ARNT2 (aryl hydrocarbon receptor nuclear translocator 2): enables, ISS; IEA
- BMAL1 (basic helix-loop-helix ARNT like 1): enables, IPI with AHR PMID:9079689
- NCOA2 (nuclear receptor coactivator 2): enables, IPI with AHR PMID:15641800
- TAF4 (TATA-box binding protein associated factor 4): enables, IPI with AHR PMID:15641800
- TAF6 (TATA-box binding protein associated factor 6): enables, IPI with AHR PMID:15641800
- TBP (TATA-box binding protein): enables, IPI with AHR PMID:15641800
